Organism: Mus musculus
Source: miEAA, NPInter mature

microRNAs (5):
- mmu-miR-133b-3p
- mmu-miR-133c
- mmu-miR-190b-5p
- mmu-miR-497a-5p
- mmu-miR-500-3p

microRNA set: NONMMUG014645
